Organism: Rattus norvegicus
Source: Alliance of Genome Resources disease annotations
Evidence codes: IEA electronic annotation

Associated genes (1):
- Scn2a (sodium voltage-gated channel alpha subunit 2): implicated via orthology, IEA based on SCN2A (Hsa)

Disease: benign familial infantile seizures 3
A benign familial infantile epilepsy that is characterized by afebrile partial complex or generalized tonic-clonic seizures occurring between 3 and 12 months of age with a good response to medication and no neurologic sequelae and that has material basis in mutations in the SCN2A gene on chromosome 2q24.
Identifier: DOID:0081116
Synonyms: benign familial infantile convulsions 3; benign familial neonatal convulsions 3; benign familial neonatal-infantile seizures; benign neonatal epilepsy, 3; BFIC3; BFIS3
Parent terms: is a autosomal dominant disease; is a benign familial infantile epilepsy
